Organism: Mus musculus
Source: RegNetwork

Targets (2):
- Lmo2 (LIM domain only 2)
- Prkdc (protein kinase, DNA activated, catalytic polypeptide)

Regulator: Deaf1 (DEAF1, transcription factor)
